Organism: Homo sapiens
Source: CellMarker 2.0
Tissue: Tooth
Condition: normal

Marker genes (4):
- SSEA-3: experiment (PMID 23871383)
- TRA-1-60: experiment (PMID 23871383)
- POU5F1 (POU class 5 homeobox 1): experiment (PMID 23871383)
- NANOG (Nanog homeobox): experiment (PMID 23871383)

Cell type: Embryonic stem cell, Tooth
Cell Ontology: CL:0002322
Papers: Comparative characterization of STRO-1(neg)/CD146(pos) and STRO-1(pos)/CD146(pos) apical papilla stem cells enriched with flow cytometry. Archives of oral biology 2013 (PMID 23871383)
